rRNA (pseudouridine) methyltransferase activity
Bos taurus, Gene Ontology annotations

Catalysis of the transfer of a methyl group from S-adenosyl-L-methionine to a pseudouridine residue in an rRNA molecule.

Identifier: GO:0070037
Parent terms: is a rRNA methyltransferase activity
Aspect: molecular function
Evidence codes: IBA biological aspect of ancestor; IEA electronic annotation

Genes annotated directly (1):
- EMG1 (EMG1 N1-specific pseudouridine methyltransferase): enables, IEA; IBA
